Organism: Candida albicans SC5314
Source: Gene Ontology annotations
Aspect: cellular component
Evidence codes: IBA biological aspect of ancestor

Genes annotated directly (1):
- IPL1 (aurora kinase): part of, IBA

GO term: chromosome passenger complex
A eukaryotically conserved protein complex that localizes to kinetochores in early mitosis, the spindle mid-zone in anaphase B and to the telophase midbody. It has been proposed that the passenger complex coordinates various events based on its location to different structures during the course of mitosis. Complex members include the BIR-domain-containing protein Survivin, Aurora kinase, INCENP and Borealin.
Identifier: GO:0032133
Synonyms: chromosomal passenger complex; CPC complex
Parent terms: is a microtubule associated complex
